# FOXJ2 (forkhead box J2)

Organism: Homo sapiens
Source: RegNetwork

Targets (573):
A4GNT, ABHD4, ABR, ACVR2A, ADAMTSL3, ADCY10P1, ADGRL2, ADH7, ADORA2A-AS1, AGTR2, AHDC1, ALG9, ALPL, AMY2A, ANGPTL7, ANK3, ANKRD1, ANKRD40, ANKS1B, AP3B2, APLNR, ARB2BP, ARHGAP15, ARHGAP21, ARHGAP30,
ARHGAP5, ARHGEF12, ARMC8, ARPP21, ARSJ, ATF7, ATG13, ATOH7, ATP13A5, ATP1B1, ATRIP, ATRNL1, ATXN1, ATXN3, ATXN7L1, AWAT2, BAHD1, BFSP2, BOC, BOK-AS1, BTBD3, BTF3L4, BUB3, C11orf24, C11orf87,
C1QTNF1-AS1, C1QTNF7, C3orf52, C6, C8orf44, C8orf44-SGK3, CALCOCO1, CAMTA2, CAPZA3, CASC8, CASKIN1, CBLL1, CCDC106, CCDC91, CCNDBP1, CD109, CD180, CD2AP, CD40, CD68, CDH10, CDH20, CDH6, CDK5, CDKN1A,
CDKN2B, CENPN, CEP95, CFAP57, CFL1P1, CHCHD7, CHD2, CHD6, CHPF, CHSY1, CIRBP-AS1, CITED2, CLDN10, CLDN6, CLIP3, CLNK, CNBP, CNTN1, COL13A1, COL6A4P1, COLEC10, CPEB4, CPNE1, CPNE4, CPO,
CRCT1, CREB5, CTNNB1, CTXN2, CWC27, CXCR4, CYP26B1, CYP2A6, CYP2A7, CYSLTR2, DAOA, DCAF16, DCD, DDAH1, DDX55, DGKH, DHDDS, DHRS13, DIAPH3, DIDO1, DIS3, DISP3, DLG2, DLGAP1, DLGAP1-AS3,
DLX2, DMD, DNAJA4, DNAJB12, DNM3OS, DOCK3, DPP9-AS1, DRD3, DSTN, DTNA, EDARADD, EDN1, EFCAB12, EFNA1, EGR2, EID2B, ELAPOR2, EMC7, EML1, ENDOU, ENOPH1, ENTPD1, EPB41L4A-DT, EPHX3, ESR1,
ESRRG, ETV1, EVA1C, EVI5, EVX2, EXT1, FABP5P3, FAM120AOS, FAM120B, FAM124A, FAM89B, FAN1, FBXL22, FBXO11, FEN1, FEZF1-AS1, FGB, FGF1, FHL1, FIRRM, FLI1, FLJ12825, FLJ46284, FOS, FOXG1,
FOXP1, FOXQ1, FTCDNL1, FTMT, G6PC3, GABARAP, GAL3ST4, GFRA1, GHR, GIPC2, GJA10, GLI3, GNAT3, GOLGA1, GPC5-AS1, GPM6B, GPR174, GPR183, GPR61, GRAMD2A, GRIK3, GZMK, HACD3, HAND2-AS1, HARS1,
HARS2, HCRTR2, HDAC7, HEATR5A, HELT, HELZ, HEMK1, HESX1, HMGB2, HMGN3-AS1, HOTAIR, HOXA11, HOXA11-AS, HOXA7, HOXB9, HOXC4, HOXC5, HOXC6, HOXD9, HSFX1, HSFX2, IDI2-AS1, IFTAP, IGF2BP1, IGFBP7-AS1,
IL1RAPL1, IL2, ILK, INPP5F, INSYN2B, INTS12, ITGB3BP, ITPKB, JARID2, JMJD4, JMJD8, JUN-DT, KCNH3, KCNH6, KCNV1, KIAA1217, KIRREL3-AS2, KIRREL3-AS3, KLHL13, KLKB1, KRTAP16-1, KRTAP20-1, KRTAP21-3, KRTAP3-2, LALBA,
LAMA2, LARP4B, LARP6, LEMD1, LHX2, LHX5, LINC00261, LINC00639, LINC00641, LINC00840, LINC00856, LINC00924, LINC01089, LINC01126, LINC01235, LINC01239, LINC01281, LINC01545, LINC01551, LINGO2, LMO4, LOC100129917, LOC100240735, LOC100287010, LOC100505978,
LOC100507205, LOC100507346, LOC100507351, LOC145845, LOC283856, LOC285889, LOC338963, LOC400684, LOC440700, LOC550113, LRFN3, LRGUK, LRP1, LRRC1, LRRC10, MAB21L2, MACROD2, MAF, MAML1, MAN1C1, MAP4K3, MAPKAPK3, MARCHF5, MCTP2, ME1,
MEF2C, METTL2A, MFAP5, MFSD11, MGLL, MINDY1, MIR103A1, MIR106A, MIR1249, MIR1275, MIR1279, MIR129-2, MIR135A2, MIR187, MIR18B, MIR198, MIR199A2, MIR19B2, MIR20B, MIR2113, MIR3064, MIR30C1, MIR30E, MIR3120, MIR3128,
MIR3167, MIR3175, MIR3198-2, MIR320A, MIR320C1, MIR363, MIR3668, MIR374C, MIR3973, MIR424, MIR4270, MIR4297, MIR4472-1, MIR4482, MIR4500, MIR4713, MIR4776-1, MIR4787, MIR503HG, MIR5047, MIR548D1, MIR548F4, MIR591, MIR611, MIR630,
MIR92A2, MPDU1, MPPED2, MS4A2, MSMB, MST1L, MSX2, MTCL3, MTFR1, MXI1, MYCNOS, MYH4, MYNN, NAB1, NADK2, NARS2, NAT1, NCDN, NCOA2, NDUFAF6, NECTIN3-AS1, NEO1, NFIA, NFS1, NID2,
NKX2-1, NPTX2, NR2F2, NRAV, NRG1, NTF3, NTN1, NTSR1, NUMB, NXPH1, NXPH2, OPALIN, OR10X1, OR51B6, OR6S1, OR8H3, ORC4, OSER1-DT, PACSIN3, PAK3, PAX6-AS1, PCARE, PCDH10, PCDHB18P, PCDHB6,
PCSK1, PDCD4, PDCD6IP, PDE4B, PDHB, PDZRN3, PEF1, PHACTR3, PHEX-AS1, PICART1, PIK3R4, PITX2, PKP4, PLCE1, PMCH, PNLIP, POGZ, POU3F4, PPFIBP1, PPIP5K2, PPM1D, PPP1R13B-DT, PPP3CA, PRDM1, PRDM11,
PRDM12, PRKAA1, PRKCE, PRR34-AS1, PSTPIP1, PTCHD1-AS, PTP4A3, PTPRG-AS1, PYM1, QARS, RAB6B, RABL6, RAD17, RAD51AP2, RAD9B, RAPGEF2, RAPGEF4, RASAL3, RBM18, REEP3, RGMA, RIT1, ROGDI, ROPN1L, RORB,
RPL7, RPS26, RRAS, RSRC1, RTL1, RUMY1, RUMY2, RUMY4, RUNX1, RUNX1T1, RUNX2, SACK1F, SALL1, SALL3, SATB1, SATL1, SCN1A, SCN2B, SCUBE3, SEMA3A, SEMA3C, SEMA6D, SEPTIN4, SGK1, SHB,
SIPA1, SKOR1, SLC10A7, SLC12A1, SLC15A5, SLC26A7, SLC27A6, SLC39A8, SLC44A1, SLC4A10, SLC4A4, SLC9B1, SLIT3, SLITRK4, SMIM15, SNCAIP, SND1, SNORA20, SNORA70B, SNRPA, SOCS2-AS1, SOX21, SPMIP2, SPON1, SRGAP2,
SSR3, ST7-OT3, STK33, STON2, STRN3, SUPT7L, SYNE4, SYNPO, TAAR2, TAL1, TAPT1-AS1, TBX15, TBXAS1, TCF4, TENM1, TEX264, TFAP2A-AS1, TFB1M, TGFB2-AS1, TMCC1, TMEM106B, TMEM125, TMEM258, TNMD, TNNC2,
TOB1-AS1, TOX2, TOX3, TRIM2, TRIM27, TRIQK, TRMT1L, TRPS1, TSNAXIP1, TTC33, TXNDC12, TYW5, U2AF1L4, UBAP2L, UBE2E2, UBN1, UBQLNL, UHRF2, UMAD1, UNC50, UNC80, USP27X, USP27X-DT, USP3, UST-AS1,
UTP14C, VAPB, VASN, VEZT, VGLL4, VMA21, VWA3B, VWC2L-IT1, WDFY3-AS2, WDR25, WRAP73, WWP1, ZBTB20, ZBTB37, ZC3H15, ZCCHC8, ZEB2, ZFHX3, ZFHX4-AS1, ZFYVE1, ZNF581, ZNF644, ZNRD2
